Gene list: CDK4
Species: Homo sapiens
Database: Harmonizome dataset Hub Proteins Protein-Protein Interactions
Description: cyclin-dependent kinase 4. The protein encoded by this gene is a member of the Ser/Thr protein kinase family. This protein is highly similar to the gene products of S. cerevisiae cdc28 and S. pombe cdc2. It is a catalytic subunit of the protein kinase complex that is important for cell cycle G1 phase progression. The activity of this kinase is restricted to the G1-S phase, which is controlled by the regulatory subunits D-type cyclins and CDK inhibitor p16(INK4a). This kinase was shown to be responsible for the phosphorylation of retinoblastoma gene product (Rb). Mutations in this gene as well as in its related proteins including D-type cyclins, p16(INK4a) and Rb were all found to be associated with tumorigenesis of a variety of cancers. Multiple polyadenylation sites of this gene have been reported. [provided by RefSeq, Jul 2008] (NCBI Entrez Gene Database, 1019)
Link: http://www.ncbi.nlm.nih.gov/gene/1019
Set type: hub protein
Association: protein-hub protein associations from aggregated protein-protein interaction data
Measurement: association by data aggregation

Genes (103):
GUSB, PSMD10, SP1, CSN3, ORC3, PPP1CA, RFC1, ADA2, BMPR1B, SRC, CDKN2D, CCND2, NOL12, ASPM, SMC3, CDC25A, NCOA2, PRKAR1A, SMC1A, RASSF1, CYP4V2, YES1, YBX3, CDC7, TCF3,
CDKN2B, CDK7, MTFP1, CNOT7, ZNF655, CDKN1B, MCM2, PELP1, RFC4, XBP1, SETDB1, CDC45, CRABP2, BAG6, RUNX3, CCND1, GEMIN4, CCNH, BIRC5, KNSTRN, CDKN2C, CDC37, CSK, TSPYL2, CCND3,
PPP1CC, DBNL, CDT1, CCNK, TGFBR1, CSTF3, UBTF, ARRB2, DDR1, ECD, PPP2R1A, SERTAD1, NUP155, CDKN1A, HSPA8, MYC, BRCA1, SNRPB, CELF1, PLK4, FRY, LYN, RBL1, CDK6, CEBPA,
RBL2, MYOD1, SMAD2, IFI27, RPRM, VTA1, MMS19, COPB2, PRMT5, NELFCD, PCNA, MAPK14, UBXN1, CTCF, WDR77, CDKN2A, MAD2L2, ACTR3B, RB1, SAP25, CAPNS1, PTMA, CCNC, PPP2R1B, MCC,
GABARAPL1, CDKN1C, SMAD3
